# TECR

Organism: Homo sapiens
Source: Harmonizome dataset Pathway Commons Protein-Protein Interactions
Set type: interacting protein
Association: protein-protein associations from low-throughput or high-throughput protein-protein interaction data
Measurement: association by data aggregation

trans-2,3-enoyl-CoA reductase. This gene encodes a multi-pass membrane protein that resides in the endoplasmic reticulum, and belongs to the steroid 5-alpha reductase family. The elongation of microsomal long and very long chain fatty acid consists of 4 sequential reactions. This protein catalyzes the final step, reducing trans-2,3-enoyl-CoA to saturated acyl-CoA. Alternatively spliced transcript variants have been found for this gene.[provided by RefSeq, Apr 2011] (NCBI Entrez Gene Database, 9524)

Genes (1318):
AARS1, ABCD1, ABCD3, ABCE1, ABHD12, ACACA, ACADS, ACLY, ACOT8, ACOT9, ACSL3, ACTA2, ACTB, ACTBL2, ACTC1, ACTG1, ACTG2, ACTN1, ACTN2, ACTN3, ACTN4, ADGRF5, ADK, ADRM1, AFG3L2,
AGBL1, AGK, AGO1, AGO2, AGO3, AGPAT5, AHCTF1, AHCY, AIFM1, AIMP1, AIMP2, AKAP1, AKAP11, AKAP8, AKAP8L, ALAD, ALB, ALDH18A1, ALDH1B1, ALDH1L2, ALDH2, ALDH3A2, ALG1, ALPI, ALYREF,
AMPD1, ANXA2, AP1B1, AP1G1, AP2B1, AP3B1, APEH, APOBEC3B, ARAF, ARCN1, ARHGAP4, ARHGEF2, ARHGEF7, ARL8A, ASPH, ATAD1, ATAD3A, ATAD3B, ATAD3C, ATG3, ATG4A, ATG4B, ATG7, ATL3, ATP1A1,
ATP1A2, ATP1A3, ATP1A4, ATP1B3, ATP2A1, ATP2A2, ATP2A3, ATP2B1, ATP2B2, ATP2B3, ATP2B4, ATP4A, ATP5F1A, ATP5F1B, ATP5F1C, ATP5F1D, ATP5MF, ATP5MG, ATP5MK, ATP5PB, ATP5PD, ATP5PF, ATP5PO, ATP6V1A, ATP6V1B2,
ATP6V1H, ATXN10, ATXN2L, AUP1, AURKB, BABAM2, BAG2, BAG4, BAG6, BAX, BCAP31, BCAS2, BCLAF1, BEND5, BMAL1, BSG, BUB3, BYSL, BZW1, BZW2, C18orf32, C1QBP, C3, CAD, CALM1,
CAMK2D, CAND1, CANX, CAP1, CAPN2, CAPRIN1, CAPZA1, CARD9, CARS1, CAT, CAVIN1, CAVIN3, CCAR1, CCDC124, CCDC47, CCDC85C, CCDC86, CCDC9, CCNA2, CCT2, CCT3, CCT4, CCT5, CCT6A, CCT7,
CCT8, CDC37, CDC42, CDC42EP1, CDC5L, CDIPT, CDK2AP1, CDKN2A, CEBPZ, CEPT1, CERS2, CFL1, CHCHD1, CHCHD3, CHCHD6, CHD4, CHI3L1, CHLSN, CHP1, CHTOP, CIRBP, CIZ1, CKAP4, CKB, CLASP1,
CLGN, CLINT1, CLN3, CLN6, CLPB, CLPP, CLPX, CLTA, CLTC, CLTCL1, CNNM3, CNOT10, CNOT11, CNOT3, COLGALT1, COPA, COPB1, COPB2, COPE, COPG1, COPG2, CORO7, COX17, COX4I1, COX5A,
COX6C, COXFA4, CPSF1, CPSF2, CPSF6, CPSF7, CPT1A, CPT2, CREB3, CREBBP, CSDE1, CSE1L, CSNK2A1, CSNK2A2, CSTB, CSTF3, CTBP2, CTNNA1, CTNNB1, CTPS1, CTPS2, CTSB, CUL3, CUL4A, CUL4B,
CYB5B, CYB5R3, CYFIP1, CYFIP2, CYP2C8, CYRIA, CYRIB, DAD1, DAP3, DARS1, DAZAP1, DCAF7, DCTN2, DDB1, DDOST, DDRGK1, DDX1, DDX17, DDX18, DDX20, DDX21, DDX23, DDX27, DDX3X, DDX3Y,
DDX41, DDX47, DDX5, DDX50, DDX54, DDX56, DDX6, DENND3, DGAT2L7P, DHCR24, DHCR7, DHRS7, DHRS7B, DHX15, DHX16, DHX33, DHX8, DHX9, DKC1, DLAT, DLD, DLST, DNAJA1, DNAJA2, DNAJA4,
DNAJB1, DNAJB11, DNAJC10, DNAJC11, DNAJC7, DNAJC9, DNM1, DNM1L, DNM2, DNM3, DOCK7, DOCK8, DPM1, DPY30, DPYSL2, DRG1, DSP, DYNC1H1, DYNC1I2, DYNC1LI2, DYNLL1, DYRK1B, DYRK4, E2F3, ECPAS,
EEF1A1, EEF1A2, EEF1B2, EEF1D, EEF1G, EEF2, EFTUD2, EGFR, EIF2S1, EIF2S3, EIF3A, EIF3B, EIF3C, EIF3D, EIF3E, EIF3F, EIF3G, EIF3H, EIF3I, EIF3K, EIF3L, EIF3M, EIF4A1, EIF4A2, EIF4B,
EIF4G1, EIF4G3, EIF4H, EIF5A, EIF5A2, ELAVL1, ELMO2, ELOB, ELOC, ELOVL1, EMD, EMG1, ENAH, ENO2, ENOX2, EP300, EP400, EPHX1, EPPK1, EPRS1, ERC1, ERGIC3, ERH, ERLIN1, ERLIN2,
ERP44, ESF1, ESR1, ESYT1, ESYT2, EWSR1, EXOC5, EXOSC10, EXOSC2, EXOSC4, EXOSC5, EXOSC6, F8, FAF2, FAM117A, FAM117B, FAM120A, FAM162A, FAM186B, FAM53C, FANCD2, FANCI, FAR1, FASN, FASTKD2,
FASTKD5, FBL, FDFT1, FGFBP1, FKBP8, FLG2, FLNA, FLNC, FOXK1, FOXK2, FTSJ3, FUBP1, FUBP3, FUS, FXR1, FYCO1, G3BP1, G3BP2, GABARAP, GABARAPL2, GALK1, GANAB, GAPDH, GARS1, GART,
GATAD2A, GCDH, GCN1, GEMIN5, GFAP, GFPT1, GFPT2, GID8, GIGYF1, GLCCI1, GLUD1, GMDS, GMPS, GNA12, GNA13, GNAI2, GNAI3, GNAL, GNAO1, GNAS, GNAT3, GNB3, GNL3, GPAM, GPD2,
GRB2, GRK2, GRK3, GRWD1, GSN, GSTP1, GTF2I, GTF3C1, GTF3C3, GTF3C5, GTF3C6, GTPBP2, GTPBP4, H1-1, H1-10, H1-5, H2AX, H2BC21, H4C6, HACD3, HACL2, HADHA, HADHB, HARS1, HAT1,
HAUS5, HAX1, HDAC1, HDAC2, HDLBP, HEATR1, HEATR3, HECW2, HELLS, HIGD1A, HIPK4, HLTF, HM13, HNRNPA0, HNRNPA1, HNRNPA1L2, HNRNPA2B1, HNRNPA3, HNRNPAB, HNRNPC, HNRNPCL1, HNRNPD, HNRNPDL, HNRNPF, HNRNPH1,
HNRNPH2, HNRNPH3, HNRNPK, HNRNPL, HNRNPM, HNRNPR, HNRNPU, HNRNPUL1, HNRNPUL2, HSD17B12, HSD17B4, HSP90AA1, HSP90AA2P, HSP90AA4P, HSP90AB1, HSP90AB2P, HSP90AB4P, HSP90B1, HSPA1B, HSPA1L, HSPA4, HSPA4L, HSPA5, HSPA6, HSPA7,
HSPA8, HSPA9, HSPB1, HSPBP1, HSPD1, HSPH1, HUWE1, HYOU1, IARS1, IDH1, IDH2, IFI16, IFIH1, IGF2BP1, IGF2BP2, IGF2BP3, IKBIP, IKBKB, IKBKG, ILF2, ILF3, ILK, ILKAP, IMMT, IMP3,
IMPA1, IMPDH2, INTS3, INTS5, INTS6, IPO5, IPO7, IPO8, IPO9, IQCB1, IQGAP1, IQGAP2, IQSEC1, IRAK1, IRS4, ITGB1, ITGB2, JUP, KARS1, KAT2A, KAT8, KCTD12, KDELR2, KDM1A, KEAP1,
KHDRBS1, KHSRP, KIAA0232, KIF5A, KIF5B, KIF5C, KLC1, KLHL12, KPNA2, KPNB1, KRT1, KRT10, KRT13, KRT14, KRT2, KRT24, KRT27, KRT5, KRT71, KRT75, KRT9, KRTCAP2, KTN1, KYAT3, L3MBTL3,
LAGE3, LAMP1, LANCL1, LARP1, LARP4, LARS1, LBR, LCP1, LETM1, LGALS3BP, LGALS7B, LIMS1, LIMS2, LMAN1, LMAN2, LMNA, LONP1, LPCAT1, LPCAT2, LRPPRC, LRRC47, LRRC59, LRRC8C, LTV1, LYPLAL1,
LZTR1, LZTS2, M6PR, MAD2L1, MAGED1, MAGED2, MAIP1, MAP1A, MAP1B, MAP1LC3A, MAP1S, MAP4, MAP7D1, MAPK1, MAPK4, MAPKAPK2, MAPKAPK5, MARK2, MARS1, MAT2A, MATR3, MAX, MBD3, MCCC2, MCM2,
MCM3, MCM4, MCM5, MCM6, MCM7, MDH2, ME2, MGME1, MICOS13, MICU1, MIDEAS, MIF, MKI67, MLF2, MLLT11, MMS19, MOGS, MOV10, MRM1, MRPL12, MRPL48, MRPL9, MRPS11, MRPS14, MRPS16,
MRPS18B, MRPS2, MRPS22, MRPS27, MRPS28, MRPS31, MRPS34, MRPS35, MRPS7, MRPS9, MSH2, MSH6, MSL3, MTA1, MTA2, MTAP, MTDH, MTFMT, MTHFD1, MTHFD1L, MTHFD2, MTREX, MYBBP1A, MYCBP2, MYH9,
MYL6, MYL6B, MYO1B, MYO1C, MYO1E, MYO1F, MYO6, NAP1L1, NAT10, NCAPD3, NCAPG, NCCRP1, NCKAP1L, NCOA5, NCSTN, NDUFA13, NDUFA5, NDUFA8, NDUFAF3, NDUFAF4, NDUFS1, NDUFS3, NDUFS7, NEK1, NEK9,
NELFE, NFKB1, NIBAN1, NIPSNAP1, NIPSNAP2, NME1, NOA1, NOC2L, NOC3L, NOLC1, NOMO1, NOMO3, NONO, NOP14, NOP16, NOP53, NOP56, NOP58, NOP9, NOS3, NOTCH3, NPLOC4, NPM1, NRDC, NRF1,
NSF, NSMAF, NSUN2, NUCLEOLIN, NUDT21, NUMA1, NUP188, NUP205, NUP214, NUP93, NUP98, OAT, OGDH, OGDHL, OLA1, OPLAH, OSBPL8, OSGEP, OTULINL, PABPC1, PABPC3, PABPC4, PABPN1, PAICS, PARP1,
PARVA, PARVB, PAXIP1, PCBP1, PCBP2, PCLO, PCMT1, PCNA, PCYOX1, PDCD6, PDCD6IP, PDHA1, PDHB, PDIA6, PDXK, PEF1, PELO, PELP1, PES1, PFKL, PFKP, PGAM5, PGAP1, PGRMC1, PGRMC2,
PHB1, PHB2, PHF5A, PHGDH, PI4KA, PKM, PKP3, PLAA, PLEC, PLIN3, PLK1, PLOD1, PLOD3, PLRG1, PLS1, PLS3, PMM1, PNKD, PNPLA6, POF1B, POFUT2, POLD1, POLDIP2, POLG, POLR1A,
POLR1C, POLR1G, POLR2A, POLR2B, POLR2C, POLR2E, POLR2H, POLR2I, POP1, PPA1, PPA2, PPIA, PPP1CA, PPP1CB, PPP1CC, PPP1R10, PPP1R3F, PPP2CA, PPP2CB, PPP2R1A, PPP2R1B, PPP2R2A, PPP2R5C, PPP2R5E, PPP6C,
PPP6R3, PPT1, PRDX1, PRDX2, PRDX3, PRDX6, PRKACA, PRKACB, PRKAG1, PRKAR1A, PRKAR2A, PRKCD, PRKCI, PRKDC, PRMT1, PRMT5, PRPF19, PRPF3, PRPF38B, PRPF39, PRPF4, PRPF6, PRPF8, PRR4, PRRC2C,
PSMA7, PSMB5, PSMC2, PSMC3, PSMC4, PSMC5, PSMC6, PSMD1, PSMD11, PSMD12, PSMD13, PSMD14, PSMD2, PSMD3, PSMD6, PSMD7, PTBP1, PTCD3, PTGES3, PTK2B, PTRH2, PURA, PUS1, PYCR3, QARS,
RAB10, RAB11A, RAB13, RAB14, RAB1B, RAB21, RAB5C, RAB6A, RAB7A, RAD23A, RAF1, RANBP1, RANBP9, RARS1, RASSF1, RASSF5, RB1, RBBP4, RBBP6, RBBP7, RBL1, RBL2, RBM12B, RBM14, RBM15,
RBM15B, RBM17, RBM22, RBM26, RBM3, RBM39, RBM42, RBMX, RBMXL2, RBSN, RCBTB1, RCC2, RCN1, RCN2, RDX, RFC1, RFC3, RFT1, RHBDD2, RHOT1, RHOT2, RNF169, RNF2, RNH1, RNPEP,
RNPS1, RPL10, RPL11, RPL12, RPL13, RPL13A, RPL14, RPL15, RPL17, RPL18, RPL18A, RPL19, RPL21, RPL22, RPL23, RPL23A, RPL24, RPL26, RPL26L1, RPL27, RPL27A, RPL28, RPL29, RPL3, RPL31,
RPL32, RPL35, RPL36, RPL36A, RPL36AL, RPL37A, RPL38, RPL4, RPL5, RPL6, RPL7, RPL7A, RPL8, RPLP0, RPLP1, RPLP2, RPN1, RPN2, RPS10, RPS11, RPS12, RPS13, RPS14, RPS15, RPS15A,
RPS16, RPS17, RPS18, RPS2, RPS20, RPS23, RPS24, RPS25, RPS26, RPS27, RPS27L, RPS28, RPS29, RPS3, RPS3A, RPS4X, RPS6, RPS6KA1, RPS6KA2, RPS6KA3, RPS7, RPS8, RPS9, RPSA, RRM1,
RRP1, RRP12, RRP1B, RRS1, RSL1D1, RSU1, RTCA, RTCB, RTRAF, RUVBL1, RUVBL2, S100A11, S100A7, S100A8, S100A9, SACM1L, SAFB, SAFB2, SAMHD1, SART1, SART3, SCAMP3, SCCPDH, SCD, SCFD2,
SCO2, SCYL1, SDF2L1, SDF4, SDHA, SEC22B, SEC23A, SEC23B, SEC24B, SEC61A1, SEC61B, SEC63, SERBP1, SERPINB4, SERPINB8, SERPINH1, SET, SF3A1, SF3B1, SF3B2, SF3B3, SF3B4, SF3B5, SFMBT1, SFN,
SFPQ, SFXN1, SFXN2, SFXN3, SGPL1, SH3BP1, SHOC2, SIPA1L1, SIPA1L2, SIPA1L3, SKI, SKP1, SLC16A1, SLC16A3, SLC1A3, SLC1A5, SLC25A1, SLC25A10, SLC25A11, SLC25A12, SLC25A13, SLC25A18, SLC25A19, SLC25A21, SLC25A22,
SLC25A24, SLC25A3, SLC25A33, SLC25A4, SLC25A5, SLC25A6, SLC27A4, SLC2A1, SLC37A4, SLC39A7, SLC3A2, SLC7A5, SLIRP, SLTM, SMARCA1, SMARCB1, SMARCC2, SMC3, SMC4, SMPD4, SND1, SNRNP200, SNRNP70, SNRPA1, SNRPB2,
SNRPC, SNRPD1, SNRPD2, SNRPD3, SNRPE, SNRPF, SNRPG, SNU13, SOX15, SP1, SPTAN1, SPTBN1, SPTLC1, SQOR, SQSTM1, SRP14, SRP9, SRPRA, SRPRB, SRPX, SRRM1, SRRM2, SRRT, SRSF1, SRSF10,
SRSF2, SRSF3, SRSF4, SRSF5, SRSF6, SRSF7, SRSF9, SSBP1, SSR1, SSR3, SSR4, ST13, STAT1, STAT2, STAT3, STIP1, STK3, STK4, STOML2, STRAP, STRBP, STT3A, STUB1, STXBP2, SUMO1,
SUMO2, SUN2, SURF4, SV2A, SYNCRIP, SYNGR1, SYNJ2BP, TAF15, TAGLN2, TARDBP, TARS1, TARS2, TCERG1, TCF7L2, TCP1, TF, TFB2M, TFG, TFRC, THBS1, THEM6, THOC2, THOC6, THRAP3, TIA1,
TIAL1, TIMM10, TIMM13, TIMM23, TIMM50, TIMMDC1, TJP1, TLCD3A, TM9SF2, TMED10, TMED2, TMEM109, TMEM160, TMEM205, TMEM33, TMPO, TMX1, TNPO1, TNPO2, TNPO3, TNRC6B, TNS2, TNXB, TOMM22, TOMM70,
TOP1, TOP2A, TOP2B, TOX4, TP53, TPP1, TPR, TRA2A, TRABD, TRAFD1, TRAP1, TRIM21, TRIM23, TRIM28, TRIM41, TRIP12, TRIP13, TRMT112, TRMT6, TRMT61A, TROAP, TRRAP, TSR1, TTC1, TUBA1A,
TUBA1B, TUBA1C, TUBA3C, TUBA4A, TUBAL3, TUBB, TUBB1, TUBB2A, TUBB2B, TUBB3, TUBB4A, TUBB4B, TUBB6, TUBB8, TUFM, TXN, U2AF2, U2SURP, UBA1, UBA52, UBA7, UBB, UBC, UBE2C, UBE2L3,
UBE2S, UBE3C, UBL4A, UBTF, UFL1, UQCRC1, UQCRC2, USP10, USP11, USP15, USP39, USP7, UTP14A, UTP3, VAMP3, VAPA, VARS1, VAT1, VCP, VDAC1, VDAC2, VIM, VKORC1, VPS13D, VPS35,
WASHC5, WDR18, WDR33, WDR6, WDR77, WRN, XPO1, XPO4, XPO5, XPO7, XPOT, XRCC4, XRCC5, XRCC6, XRN2, YAE1, YBX1, YLPM1, YME1L1, YTHDF2, YWHAB, YWHAE, YWHAZ, ZBED4, ZC3H11A,
ZC3H15, ZC3H4, ZC3HAV1, ZCCHC3, ZCCHC8, ZFP91, ZFR, ZMPSTE24, ZNF148, ZNF281, ZNF300, ZNF326, ZNF512B, ZNF516, ZNF568, ZNF638, ZNG1F, ZWILCH

Link: http://www.ncbi.nlm.nih.gov/gene/9524
